Relations of Homo sapiens PPP1R11 in curated interaction databases, through Pathway Commons

PPP1R11 interacts with AATK (IntAct/BioGRID) [PMID 35384245]; AKT1 (BioGRID) [PMID 34941261]; CASP6 (IntAct) [PMID 32814053]; CLSTN1 (IntAct) [PMID 32814053]; DUT (BioGRID) [PMID 26344197]; FGFR3 (IntAct) [PMID 32814053]; H2BC14 (IntAct/BioGRID) [PMID 30021884]; HNF4A (BIND) [PMID 14988562]; HSPA4L (BioGRID) [PMID 26344197]; IFT20 (IntAct/BioGRID) [PMID 32296183]; KIF2A (IntAct) [PMID 31585087]; LAMP2 (IntAct) [PMID 32814053]; LATS1 (BioGRID) [PMID 22641346]; NSFL1C (BioGRID) [PMID 30344098]; OPTN (IntAct) [PMID 32814053]; PPA2 (BioGRID) [PMID 26344197]; PPP1CA (IntAct/BioGRID/HPRD) [PMID 9843442, 26186194, 27173435, 27880917, 28330616, 28514442 and 2 more]; PPP1CB (IntAct/BioGRID) [PMID 17353931, 26344197, 26496610, 27173435, 27880917, 28330616 and 1 more]; PPP1CC (IntAct/BioGRID) [PMID 24366813, 26186194, 27880917, 28330616, 28514442, 30344098 and 3 more]; PPP1R2 (BioGRID) [PMID 26344197]; PPP1R3A (BioGRID) [PMID 24366813, 33058883]; PPP1R7 (IntAct/BioGRID) [PMID 27173435, 34824462]; RAN (IntAct) [PMID 32814053]; UBQLN1 (IntAct) [PMID 32814053]; UBXN2A (IntAct/BioGRID) [PMID 26389662, 28514442, 30344098, 33961781].
PPP1R11 interacts with UBXN2B (IntAct/BioGRID) [PMID 26186194, 26389662, 28514442, 30344098, 33058883]; VCP (BioGRID) [PMID 29599191, 30344098, 34824462]; YAF2 (IntAct/BioGRID) [PMID 32296183]; ZRANB1 (BioGRID) [PMID 35944360].